# Unpaired family (UPD)

Organism: Drosophila melanogaster
Source: FlyBase gene groups

Members (3):
- upd1 (unpaired 1)
- upd2 (unpaired 2)
- upd3 (unpaired 3)

Identifier: FBgg0000527
Parent terms: subgroup of Receptor ligands (RLIG)
